# manganese ion transmembrane transport

Organism: Caenorhabditis elegans
Source: Gene Ontology annotations
Aspect: biological process
Evidence codes: IBA biological aspect of ancestor; IEA electronic annotation

A process in which a manganese ion is transported from one side of a membrane to the other by means of some agent such as a transporter or pore.

Genes annotated directly (1):
- Y54F10AL.1 (GDT1 family protein): involved in, IBA

Genes annotated directly: involved in, IEA (4):
smf-2, pmr-1, smf-1, smf-3

Identifier: GO:0071421
Synonyms: manganese ion membrane transport; transmembrane manganese transport
Parent terms: is a manganese ion transport; is a monoatomic cation transmembrane transport
